# GOBP_REGULATION_OF_GLUCOCORTICOID_METABOLIC_PROCESS

Organism: Mus musculus
Source: MSigDB 2026.2.Mm, GO biological process

regulation of glucocorticoid metabolic process

Members (14):
H6pd, Wnt4, Dgkq, Nr5a2, Gal, Dkk3, Nr3c1, Atp1a1, Bmp5, Mc2r, Stub1, Bmp2, Pomc, Rest

Exact source: GO:0031943
